chromatin silencing complex
Mus musculus, Gene Ontology annotations

Any protein complex that mediates changes in chromatin structure that result in transcriptional silencing.

Identifier: GO:0005677
Parent terms: is a nuclear protein-containing complex
Child terms with annotated genes: eNoSc complex (3); chromatin lock complex (3); HUSH complex (3); HUSH2 complex (3)
Aspect: cellular component
Evidence codes: IBA biological aspect of ancestor; IDA direct assay; IEA electronic annotation; ISO sequence orthology; ISS sequence or structural similarity

Genes annotated directly (10):
- Baz2a (bromodomain adjacent to zinc finger domain, 2A): part of, IDA PMID:16085498; IDA PMID:19578370
- Sirt1 (sirtuin 1): part of, IEA; ISO
- Bahd1 (bromo adjacent homology domain containing 1): part of, ISS; IBA; ISO
- Suz12 (SUZ12 polycomb repressive complex 2 subunit): part of, IDA PMID:26658965; IBA
- Rrp8 (ribosomal RNA processing 8): part of, ISS; IEA; ISO
- Smarca5 (SNF2 related chromatin remodeling ATPase 5): part of, IDA PMID:16085498
- Eed (embryonic ectoderm development): part of, IDA PMID:26658965
- Ezh2 (enhancer of zeste 2 polycomb repressive complex 2 subunit): part of, IDA PMID:26658965
- Suv39h1 (suppressor of variegation 3-9 1): part of, IDA PMID:11788710; IEA; ISO
- Yy1 (YY1 transcription factor): part of, IDA PMID:26658965

Further genes annotated to more specific terms (7):
Cbx3, L3mbtl1, Mphosph8, Pphln1, Rb1, Tasor, Tasor2
